# galactose metabolic process

Organism: Gallus gallus
Source: Gene Ontology annotations
Aspect: biological process
Evidence codes: IBA biological aspect of ancestor; IEA electronic annotation

The chemical reactions and pathways involving galactose, the aldohexose galacto-hexose. D-galactose is widely distributed in combined form in plants, animals and microorganisms as a constituent of oligo- and polysaccharides; it also occurs in galactolipids and as its glucoside in lactose and melibiose.

Genes annotated directly (2):
- GALK2 (galactokinase 2): involved in, IEA; IBA
- GALK1 (galactokinase 1): involved in, IEA; IBA

Genes annotated directly: involved in, IEA (4):
- CHST1 (carbohydrate sulfotransferase 1)
- GALE (UDP-galactose-4-epimerase)
- GALM (galactose mutarotase)
- GALT (galactose-1-phosphate uridylyltransferase)

Further genes annotated to more specific terms (2):
GLB1L, GLB1

Identifier: GO:0006012
Synonyms: galactose metabolism
Parent terms: is a hexose metabolic process
Child terms with annotated genes: galactose catabolic process (6)
